PMC3193487__F1
Homo sapiens, Harmonizome dataset PFOCR Pathway Figure Associations 2023

Schematic of crosstalk between TLR pathway and MHC molecules (Pathway Figure Optical Character Recognition, )

Study: PMC3193487
Link: https://pfocr.wikipathways.org/figures/PMC3193487__F1.html
Set type: pathway

Genes (7):
BTK, CD40, IRF3, MARCHF1, MYD88, TLR3, TLR4
